Gene list: MP:0002492 decreased IgE level
Species: Mus musculus
Database: Enrichr library MGI Mammalian Phenotype 2017
Set type: genes associated with a phenotype

Genes (50):
Hmgn5, Nfil3, Mmp9, Stat6, Dock2, Ltbr, Icosl, Il4ra, Vipr2, Map3k8, Sharpin, Rxfp2, Fyn, Map3k14, Ccr4, Il13ra1, Ccr6, Nfatc1, Ptgdr2, Rel, Ecm1, Il6, Arhgef4, Lilrb4a, Il13,
Il2rg, Batf, Il33, Nfkb1, Il21r, Tnfrsf13b, Il5, Ifng, Il4, Ighm, Grhl3, Hoxc4, Cd40, Pou2af1, Cd40lg, Il1rl1, Mtmr4, Ltb4r1, Pla2g10, Igha, Il17rb, Chi3l1, Trip10, F2rl1, Zfp760
